Organism: Homo sapiens
Source: Enrichr library Rummagene kinases
Set type: gene sets mined from supplementary tables of open-access papers
Resource: https://rummagene.com/

Genes (16):
- A4GALT (alpha 1,4-galactosyltransferase (P1PK blood group))
- ACE2 (angiotensin converting enzyme 2)
- AMOTL2 (angiomotin like 2)
- CDK4 (cyclin dependent kinase 4)
- CDKN1A (cyclin dependent kinase inhibitor 1A)
- COL17A1 (collagen type XVII alpha 1 chain)
- DPF2 (double PHD fingers 2)
- DYRK1A (dual specificity tyrosine phosphorylation regulated kinase 1A)
- GPATCH8 (G-patch domain containing 8)
- HRK (harakiri, BCL2 interacting protein)
- PA2G4 (proliferation-associated 2G4)
- PLN (phospholamban)
- PTX3 (pentraxin 3)
- RAD54L2 (RAD54 like 2)
- SLC35B2 (solute carrier family 35 member B2)
- TP53 (tumor protein p53)

Gene set: PMC8792531-13073 2022 1013 MOESM9 ESM.xlsx-15 VERO SARS Vs HEK SARS-Unnamed 1 EPHA3
Study: PMC8792531
